Disease: Delayed ossification of carpal bones
Species: Homo sapiens
Database: DisGeNET, all sources
UMLS: C1841684
Class: Finding

Score 0.1 to 0.3 (12):
BGN, EXTL3, HOXA13, IHH, MATN3, TONSL, RMRP, MBTPS1, TRIP11, LONP1, UFSP2, PIGV
